Gene set: MP_ABNORMAL_CIRCULATING_TYROSINE_LEVEL
Species: Mus musculus
Database: MSigDB 2026.2.Mm, Mammalian Phenotype Ontology
Description: aberrant concentration in the blood of tyrosine or 4-hydroxyphenylalanine, a non-essential amino acid with a polar side group present in most proteins and synthesized metabolically from phenylalanine; tyrosine is a precursor of melanin, catecholamines, and thyroid hormones
Exact source: MP:0013722

Members (8):
- Qtrt1 (queuine tRNA-ribosyltransferase catalytic subunit 1)
- Slc38a3 (solute carrier family 38, member 3)
- Fah (fumarylacetoacetate hydrolase)
- Cebpa (CCAAT/enhancer binding protein alpha)
- Atp8a2 (ATPase, aminophospholipid transporter-like, class I, type 8A, member 2)
- Cltrn (collectrin, amino acid transport regulator)
- Hpd (4-hydroxyphenylpyruvic acid dioxygenase)
- Pah (phenylalanine hydroxylase)
